G2/M Phase Transition
Homo sapiens, Enrichr library Elsevier Pathway Collection

Set type: genes taking part in a curated pathway
Resource: http://www.transgene.ru/disease-pathways/

Genes (30):
CENPF, CCNB3, CDK1, CDC25C, FBXO5, CDC25B, AURKA, GSK3B, DLGAP5, CCNB2, SKP1, BTRC, FZR1, PLK1, FOXM1, CUL1, AKT1, SLK, RB1, CENPA, FBXO7, NEK2, KIF20A, CCNB1, WEE1,
PKMYT1, RBX1, CDK2, PARP1, CCNA1
